Cytotoxic CD8+ T cell, Spleen, Colorectal Cancer
Homo sapiens, CellMarker 2.0

Cell Ontology: CL:0000794
Papers: Single-cell transcriptome analysis reveals tumor immune microenvironment heterogenicity and granulocytes enrichment in colorectal cancer liver metastases. Cancer letters 2019 (PMID 31610266)
Tissue: Spleen
Condition: Colorectal Cancer

Marker genes (2):
- PRF1 (perforin 1): experiment (PMID 31610266)
- GZMA (granzyme A): experiment (PMID 31610266)
